Organism: Xenopus laevis
Source: Gene Ontology annotations
Aspect: biological process
Evidence codes: IDA direct assay; IEA electronic annotation; ISS sequence or structural similarity

Genes annotated directly (4):
- crk.L (v-crk avian sarcoma virus CT10 oncogene homolog L homeolog): acts upstream of or within, ISS
- dvl2.L (dishevelled segment polarity protein 2 L homeolog): acts upstream of or within, IDA PMID:12574121; IDA PMID:16362052
- efna1.S (ephrin A1 S homeolog): acts upstream of or within, IEA; ISS
- ephb1.S (EPH receptor B1 S homeolog): acts upstream of or within, ISS

Genes annotated directly: acts upstream of or within, IEA (8):
efnb2.L, efna1.L, efnb1.L, efnb2.S, efna4.L, efna3.L, efna5.S, efna5.L

GO term: ephrin receptor signaling pathway
The series of molecular signals initiated by ephrin binding to its receptor, and ending with the regulation of a downstream cellular process, e.g. transcription.
Identifier: GO:0048013
Synonyms: Eph receptor signaling pathway; Eph receptor signalling pathway
Parent terms: is a cell surface receptor protein tyrosine kinase signaling pathway
